Gene set: Osteoarthritis
Species: Homo sapiens
Database: Enrichr library Jensen DISEASES
Set type: genes associated with a disease
Resource: http://diseases.jensenlab.org/

Genes (10):
BTNL2, PARD3B, COG5, MCF2L, PLA2G4A, DUS4L, SLC30A10, DOT1L, FTO, SUPT3H
